Organism: Homo sapiens
Source: Human Phenotype Ontology gene annotations

Genes with this phenotype in their diseases (160):
- MAP3K20: myopathy, centronuclear, 6, with fiber-type disproportion (OMIM:617760)
- MYPN: MYPN-related myopathy (OMIM:617336)
- ALDH18A1: hereditary spastic paraplegia 9A (OMIM:601162)
- MAG: hereditary spastic paraplegia 75 (OMIM:616680)
- ATP1A1: Charcot-Marie-tooth disease, axonal, type 2DD (OMIM:618036)
- PDK3: Charcot-Marie-Tooth disease X-linked dominant 6 (OMIM:300905)
- LRP12: oculopharyngodistal myopathy 1 (OMIM:164310)
- FRG1 (FSHD region gene 1): facioscapulohumeral muscular dystrophy 1 (OMIM:158900)
- MECP2: X-linked intellectual disability-psychosis-macroorchidism syndrome (OMIM:300055)
- PYROXD1: myofibrillar myopathy 8 (OMIM:617258)
- SURF1: Charcot-Marie-Tooth disease type 4K (OMIM:616684)
- SYT14: autosomal recessive spinocerebellar ataxia 11 (OMIM:614229)
- SMN1: spinal muscular atrophy, type IV (OMIM:271150)
- PLP1: Pelizaeus-Merzbacher spectrum disorder (OMIM:312080)
- SLC34A2: pulmonary alveolar microlithiasis (OMIM:265100)
- WARS1 (tryptophanyl-tRNA synthetase 1): neuronopathy, distal hereditary motor, type 9 (OMIM:617721)
- IGHMBP2 (immunoglobulin mu DNA binding protein 2): Charcot-Marie-Tooth disease axonal type 2S (OMIM:616155)
- EEF2: spinocerebellar ataxia type 26 (OMIM:609306)
- DNAJB2: neuronopathy, distal hereditary motor, autosomal recessive 5 (OMIM:614881)
- ACTN4: focal segmental glomerulosclerosis 1 (OMIM:603278)
- CPT1C: hereditary spastic paraplegia 73 (OMIM:616282)
- DNA2: mitochondrial DNA deletion syndrome with progressive myopathy (OMIM:615156)
- TMEM43 (transmembrane protein 43): Emery-Dreifuss muscular dystrophy 7, autosomal dominant (OMIM:614302)
- ATP6AP2: X-linked parkinsonism-spasticity syndrome (OMIM:300911)
- TEAD1: helicoid peripapillary chorioretinal degeneration (OMIM:108985)
- GAN: giant axonal neuropathy 1 (OMIM:256850)
- TOR1AIP1: autosomal recessive limb-girdle muscular dystrophy type 2Y (OMIM:617072)
- FAT2: spinocerebellar ataxia 45 (OMIM:617769)
- KY: myofibrillar myopathy 7 (OMIM:617114)
- CRPPA: autosomal recessive limb-girdle muscular dystrophy type 2U (OMIM:616052)
- HSPB3: neuronopathy, distal hereditary motor, type 2C (OMIM:613376)
- FBXO38: neuronopathy, distal hereditary motor, type 2D (OMIM:615575)
- COL6A1: Bethlem myopathy 1A (OMIM:158810)
- LRRK2: autosomal dominant Parkinson disease 8 (OMIM:607060)
- LMNA: Emery-Dreifuss muscular dystrophy 2, autosomal dominant (OMIM:181350)
- HPCA: torsion dystonia 2 (OMIM:224500)
- AIFM1: X-linked hereditary sensory and autonomic neuropathy with hearing loss (OMIM:300614)
- ALG14: congenital myasthenic syndrome 15 (OMIM:616227)
- FLVCR1: posterior column ataxia-retinitis pigmentosa syndrome (OMIM:609033)
- ERLIN2: spastic paraplegia 18b, autosomal recessive (OMIM:611225)
- GDAP2: spinocerebellar ataxia, autosomal recessive 27 (OMIM:618369)
- FN1: glomerulopathy with fibronectin deposits 2 (OMIM:601894)
- PARK7: autosomal recessive early-onset Parkinson disease 7 (OMIM:606324, 4/4)
- PEX10: peroxisome biogenesis disorder 6B (OMIM:614871)
- CLCN5: low molecular weight proteinuria with hypercalciuric nephrocalcinosis (OMIM:308990)
- AFG3L2: spinocerebellar ataxia type 28 (OMIM:610246)
- HEPACAM: megalencephalic leukoencephalopathy with subcortical cysts 2A (OMIM:613925)
- PDYN: spinocerebellar ataxia type 23 (OMIM:610245)
- CCDC88C: spinocerebellar ataxia type 40 (OMIM:616053)
- CACNA1G: spinocerebellar ataxia type 42 (OMIM:616795)
- SCN9A (sodium voltage-gated channel alpha subunit 9): neuropathy, hereditary sensory and autonomic, type 2A (OMIM:201300)
- GARS1: neuronopathy, distal hereditary motor, type 5A (OMIM:600794); Charcot-Marie-Tooth disease type 2D (OMIM:601472)
- C19orf12: hereditary spastic paraplegia 43 (OMIM:615043)
- CFL2: nemaline myopathy 7 (OMIM:610687)
- GBE1: adult polyglucosan body disease (OMIM:263570)
- COA7: spinocerebellar ataxia, autosomal recessive, with axonal neuropathy 3 (OMIM:618387)
- KBTBD13: nemaline myopathy 6 (OMIM:609273)
- TRIM32: autosomal recessive limb-girdle muscular dystrophy type 2H (OMIM:254110)
- MFN2: Charcot-Marie-Tooth disease type 2A2 (OMIM:609260)
- SIGMAR1: amyotrophic lateral sclerosis type 16 (OMIM:614373)
- DZIP1L (DAZ interacting zinc finger protein 1 like): polycystic kidney disease 5 (OMIM:617610)
- DAB1: spinocerebellar ataxia type 37 (OMIM:615945)
- PRKCG: spinocerebellar ataxia type 14 (OMIM:605361)
- STIM1: myopathy, tubular aggregate, 1 (OMIM:160565)
- TPP1: autosomal recessive spinocerebellar ataxia 7 (OMIM:609270)
- POMT1: autosomal recessive limb-girdle muscular dystrophy type 2K (OMIM:609308)
- PLD3: spinocerebellar ataxia 46 (OMIM:617770)
- KCNC3 (potassium voltage-gated channel subfamily C member 3): spinocerebellar ataxia type 13 (OMIM:605259)
- ATP7A: X-linked distal spinal muscular atrophy type 3 (OMIM:300489)
- TBC1D24: autosomal dominant nonsyndromic hearing loss 65 (OMIM:616044)
- RFC1: cerebellar ataxia with neuropathy and bilateral vestibular areflexia syndrome (OMIM:614575)
- CHCHD10: autosomal dominant mitochondrial myopathy with exercise intolerance (OMIM:616209); lower motor neuron syndrome with late-adult onset (OMIM:615048)
- DYNC1H1: autosomal dominant childhood-onset proximal spinal muscular atrophy without contractures (OMIM:158600); Charcot-Marie-Tooth disease axonal type 2O (OMIM:614228)
- FARS2: hereditary spastic paraplegia 77 (OMIM:617046)
- NDUFA13: mitochondrial complex I deficiency, nuclear type 28 (OMIM:618249)
- SYNE1: autosomal recessive ataxia, Beauce type (OMIM:610743)
- MCM2: autosomal dominant nonsyndromic hearing loss 70 (OMIM:616968)
- TGM6: spinocerebellar ataxia type 35 (OMIM:613908)
- IBA57: hereditary spastic paraplegia 74 (OMIM:616451)
- MME: spinocerebellar ataxia 43 (OMIM:617018); Charcot-Marie-Tooth disease axonal type 2T (OMIM:617017)
- KCND3: spinocerebellar ataxia type 19/22 (OMIM:607346)
- SLC25A4: mitochondrial DNA depletion syndrome 12B (cardiomyopathic type), autosomal recessive (OMIM:615418)
- HNRNPDL: autosomal dominant limb-girdle muscular dystrophy type 1G (OMIM:609115)
- ALG2: congenital myasthenic syndrome 14 (OMIM:616228)
- GNB4: Charcot-Marie-Tooth disease dominant intermediate F (OMIM:615185)
- GYG1 (glycogenin 1): polyglucosan body myopathy type 2 (OMIM:616199)
- WNK1: neuropathy, hereditary sensory and autonomic, type 2A (OMIM:201300)
- PMP2: Charcot-Marie-Tooth disease, demyelinating, type 1G (OMIM:618279)
- PMP22 (peripheral myelin protein 22): Charcot-Marie-Tooth disease (OMIM:180800); Charcot-Marie-Tooth disease type 1A (OMIM:118220)
- COX6A1: Charcot-Marie-Tooth disease recessive intermediate D (OMIM:616039)
- ITPR1: spinocerebellar ataxia type 15/16 (OMIM:606658)
- GJB1: Charcot-Marie-Tooth disease X-linked dominant 1 (OMIM:302800)
- MTPAP: spastic ataxia 4 (OMIM:613672)
- AP4B1: hereditary spastic paraplegia 47 (OMIM:614066)
- MYMK: Carey-Fineman-Ziter syndrome 1 (OMIM:254940)
- MORC2 (MORC family CW-type zinc finger 2): Charcot-Marie-Tooth disease axonal type 2Z (OMIM:616688)
- RNASET2 (ribonuclease T2): cystic leukoencephalopathy without megalencephaly (OMIM:612951)
- ADSS1: myopathy, distal, 5 (OMIM:617030)
- TTN: myopathy, myofibrillar, 9, with early respiratory failure (OMIM:603689); tibial muscular dystrophy (OMIM:600334)
- HNRNPA1: distal myopathy 3 (OMIM:610099)
- POGLUT1: autosomal recessive limb-girdle muscular dystrophy type 2R1 (OMIM:617232)
- SPTBN2: spinocerebellar ataxia type 5 (OMIM:600224, 1/1); autosomal recessive spinocerebellar ataxia 14 (OMIM:615386)
- GRM1: autosomal recessive spinocerebellar ataxia 13 (OMIM:614831); spinocerebellar ataxia 44 (OMIM:617691)
- TFG: hereditary motor and sensory neuropathy, Okinawa type (OMIM:604484)
- RYR1: central core myopathy (OMIM:117000)
- MYH7: MYH7-related skeletal myopathy (OMIM:160500); myopathy, myosin storage, autosomal recessive (OMIM:255160); myopathy, myosin storage, autosomal dominant (OMIM:608358)
- SPG21: mast syndrome (OMIM:248900)
- DDHD1: hereditary spastic paraplegia 28 (OMIM:609340)
- SLC5A7: neuronopathy, distal hereditary motor, type 7A (OMIM:158580)
- PRX: Charcot-Marie-Tooth disease type 4F (OMIM:614895)
- FBXO7: parkinsonian-pyramidal syndrome (OMIM:260300)
- SETX: amyotrophic lateral sclerosis type 4 (OMIM:602433)
- ABHD12: PHARC syndrome (OMIM:612674)
- MYOT: myofibrillar myopathy 3 (OMIM:609200)
- EMD (emerin): Emery-Dreifuss muscular dystrophy 1, X-linked (OMIM:310300)
- DNM2: autosomal dominant centronuclear myopathy (OMIM:160150)
- PDE8B (phosphodiesterase 8B): autosomal dominant striatal neurodegeneration type 1 (OMIM:609161, 1/1)
- DCTN1: neuronopathy, distal hereditary motor, type 7B (OMIM:607641)
- KIF1A: spastic paraplegia 30A, autosomal dominant (OMIM:610357); neuropathy, hereditary sensory and autonomic, type 2A (OMIM:201300)
- PINK1: autosomal recessive early-onset Parkinson disease 6 (OMIM:605909)
- DYSF: autosomal recessive limb-girdle muscular dystrophy type 2B (OMIM:253601)
- NOL3 (nucleolar protein 3): myoclonus, familial, 1 (OMIM:614937)
- LRP5: exudative vitreoretinopathy 1 (OMIM:133780)
- MTMR14: autosomal dominant centronuclear myopathy (OMIM:160150)
- ORAI1: myopathy, tubular aggregate, 2 (OMIM:615883)
- CLN8: neuronal ceroid lipofuscinosis 8 northern epilepsy variant (OMIM:610003)
- SPG11: amyotrophic lateral sclerosis type 5 (OMIM:602099); Charcot-Marie-Tooth disease axonal type 2X (OMIM:616668)
- CWF19L1: autosomal recessive spinocerebellar ataxia 17 (OMIM:616127)
- AR (androgen receptor): Kennedy disease (OMIM:313200)
- VMA21: X-linked myopathy with excessive autophagy (OMIM:310440)
- MARS1: Charcot-Marie-Tooth disease axonal type 2U (OMIM:616280)
- TMEM240 (transmembrane protein 240): spinocerebellar ataxia type 21 (OMIM:607454)
- LRSAM1: Charcot-Marie-Tooth disease axonal type 2P (OMIM:614436)
- VWA3B: spinocerebellar ataxia, autosomal recessive 22 (OMIM:616948)
- HSPB1: neuronopathy, distal hereditary motor, type 2B (OMIM:608634)
- FZD6: nonsyndromic congenital nail disorder 1 (OMIM:161050)
- TENM4: tremor, hereditary essential, 5 (OMIM:616736)
- KIF1B: Charcot-Marie-Tooth disease type 2A1 (OMIM:118210)
- TIA1: distal myopathy, Welander type (OMIM:604454)
- FLNC: distal myopathy with posterior leg and anterior hand involvement (OMIM:614065); myofibrillar myopathy 5 (OMIM:609524)
- PEX2: peroxisome biogenesis disorder 5B (OMIM:614867)
- NEFL: Charcot-Marie-Tooth disease dominant intermediate G (OMIM:617882)
- DPAGT1 (dolichyl-phosphate N-acetylglucosaminephosphotransferase 1): congenital myasthenic syndrome 13 (OMIM:614750)
- ACTA1: Scapulohumeroperoneal Myopathy (OMIM:616852)
- ELOVL5: spinocerebellar ataxia type 38 (OMIM:615957)
- BSCL2: hereditary spastic paraplegia 17 (OMIM:270685)
- CHKB: megaconial type congenital muscular dystrophy (OMIM:602541)
- LAMA2: muscular dystrophy, limb-girdle, autosomal recessive 23 (OMIM:618138)
- NLRP3: autosomal dominant nonsyndromic deafness 34 (OMIM:617772)
- DARS2: leukoencephalopathy with brain stem and spinal cord involvement-high lactate syndrome (OMIM:611105)
- DNAJB6: autosomal dominant limb-girdle muscular dystrophy type 1D (DNAJB6) (OMIM:603511)
- DNM1L: optic atrophy 5 (OMIM:610708)
- ALS2: juvenile primary lateral sclerosis (OMIM:606353); infantile-onset ascending hereditary spastic paralysis (OMIM:607225)
- REEP2: hereditary spastic paraplegia 72 (OMIM:615625)
- PNPLA2: neutral lipid storage myopathy (OMIM:610717)
- MPZ: Charcot-Marie-Tooth disease (OMIM:180800); Charcot-Marie-Tooth disease type 1B (OMIM:118200)
- MCM3AP: peripheral neuropathy, autosomal recessive, with or without impaired intellectual development (OMIM:618124)
- RETREG1: neuropathy, hereditary sensory and autonomic, type 2A (OMIM:201300)
- DNAJC6: juvenile onset Parkinson disease 19A (OMIM:615528)
- FZD4: exudative vitreoretinopathy 1 (OMIM:133780)

Phenotype: Slowly progressive
Applies to a disease manifestation that only slowly increases in scope or severity over the course of time.
Identifier: HP:0003677
Synonyms: Signs and symptoms worsen slowly with time; Slow disease progression; Slow progression; Slowly progressive disorder
Parent terms: is a Progressive
